Gene list: hsa-miR-3194-5p
Species: Homo sapiens
Database: Harmonizome dataset TargetScan Predicted Nonconserved microRNA Targets
Link: http://www.targetscan.org/cgi-bin/targetscan/vert_70/targetscan.cgi?mirg=hsa-miR-3194-5p
Set type: microRNA
Association: target gene-microRNA associations predicted using nonconserved miRNA seed sequences
Measurement: association by computational motif search

Genes (445):
VSTM2L, EBPL, MGP, HECTD4, ARSD, CCDC169, RNPEP, RGL1, FUT1, PXK, LGALS7B, SLAMF9, DUSP26, KRTAP13-1, LGALS7, RFFL, SLC25A48, TMEM129, CKAP4, CAMSAP1, SMIM17, HS2ST1, ERO1B, CEP72, SELENOT,
PIGN, H3-3B, ZNF471, TEDDM1, TBCD, DZANK1, ZFTRAF1, LAMP1, NDUFAF6, NT5C1B, FKRP, ABCA7, TBC1D2, BACE1, ARMC7, PJA2, COA7, LPIN1, GNAO1, GLP1R, IL1B, ZFYVE27, BRF1, KBTBD12, VCL,
CLEC6A, TMSB4X, BCL2L1, AMOTL2, CDHR1, DPT, NMT1, KIAA1549, CASP14, SLC12A1, UGT1A8, UGT1A9, UGT1A4, UGT1A5, UGT1A7, UGT1A1, UGT1A3, SLC26A1, ZNF668, RAB17, ITGA9, KRT74, DBH, ZNF763, ANKRD45,
ENOSF1, UNC45A, UGT1A6, MEP1A, UGT1A10, MMS19, SLC38A3, CHKB, TMOD1, ABCC11, PHACTR1, NUMBL, ARPC2, FAM89B, MCC, PPP2R3A, EDN2, STAR, TBC1D26, RGL4, MOB3C, LARP4, RSAD1, CMTR1, COG4,
SIGLEC15, HLA-DOA, PKLR, PYGB, SLC25A23, CTSZ, STXBP1, FAM120C, DPH1, TBC1D1, SLC39A7, ZNF502, PEBP1, CYP24A1, SH3KBP1, PDLIM7, RNF150, NEK8, NKAIN1, LRRC57, MASP1, PROM2, LMNB2, CCDC88B, JMJD6,
GALNT9, NTAN1, DHCR7, B4GALT2, CD4, GPAM, BTBD3, NHP2, TULP1, ASS1, WNT11, B2M, SERTAD1, HIVEP3, RELA, HIPK4, BORCS5, GPSM1, ARPC4-TTLL3, EIF6, GPR146, IRAK1, SOX21, NUP188, SLC7A8,
PIGT, TRAM2, ELF5, ZNF516, MLKL, LYPD1, EIF1AD, ADGRA2, LAT, CDK18, SLC26A6, FECH, CRISP3, NDEL1, RALGAPA2, CDH4, PKP1, PARN, IHH, HKDC1, RND2, BFAR, GFUS, KREMEN1, CPTP,
IFIT3, TNS4, AGMAT, LSP1, PLLP, MFRP, UNC5B, UNC5A, GPD1L, FXYD3, GSG1L, DHX37, GPN2, AHNAK2, DUOX1, KCNF1, C9orf57, MLXIPL, TWF2, ZBED10P, TMPRSS4, ZFHX2, TRAK1, DNAJB2, SCN4A,
DHDDS, WIZ, WDR4, SRPK1, DYNLT5, SSH3, CHD5, ATPAF2, CHD3, FIBCD1, RABL2B, BAIAP2, RABL2A, RBFOX3, MAPDA, F11R, CEMIP2, DUSP9, ENTPD2, TRAPPC9, PNPO, MYO3A, NOL9, EMILIN3, CSMD3,
TAS1R1, SHROOM1, CAV3, IGFBP4, TELO2, CDC42BPA, ADCY1, LINC02875, PRX, AFDN, ABLIM1, CCSAP, CD207, TMEM94, NHLRC3, FAM13A, C15orf62, TRANK1, LRRC27, SNAI3, ANK1, EPB41L1, TRIOBP, FIGNL2, RYK,
SLC16A3, LGALS8, ARID3B, LARGE1, PHF2, GPR26, ASB13, SZRD1, C11orf21, JAG2, CBX2, DOK4, ZBTB47, UNC13D, SLC17A5, NADK, ESPNL, ATP8B2, SAMD8, RORC, LRPAP1, CYGB, DSC3, CD40, HPCAL4,
OGDH, PPP1R12B, PWWP2A, TTYH1, SVOP, COL18A1, SUN2, SLC26A11, USP46, CHDH, PLBD2, CFAP97, JPH2, SYNGR2, GALNT17, SLC12A7, SLC17A9, XPO5, TMEM222, EHD3, CD244, ZNF770, MAPK4, SORT1, ETS2,
TRPV6, ADORA2A, TMPRSS13, ZCWPW2, EPHA8, JAZF1, MMP11, NHLRC4, MBD3, OLFML2A, LRRC15, CDC42EP4, ARHGAP35, POLR2J, TBC1D13, ERLIN2, SNX29, KSR1, SCN4B, ORAI2, SFXN5, CDHR3, PGS1, NAA25, ARHGEF15,
AP1M1, LOC253044, BRIP1, DENND3, SPPL2B, SLC25A47, UNKL, TMEM106A, ORC2, FRAS1, GNAI3, ZC3HAV1, BICD1, SULT4A1, TMED7-TICAM2, PRR3, PTPRN2, FER1L5, KCNJ11, DISC1, TICAM2, RAB26, PDPR, KLHL8, JMY,
MAP7, FGF17, KIF16B, ZNF81, ZDHHC20, MAGEE1, RFC5, FBXW4, CT62, DNAH7, SLFN13, GGA2, CSRP2, SEPTIN6, FAM167A, ZNF835, MYRF, SLC38A12, BCL6B, SDK2, MRPL43, MR1, ACOXL, ELP1, SLC13A5,
ARL8A, PLA2R1, PHAF1, MS4A2, KIDINS220, CNNM1, ZG16, GPR143, TSPAN11, N4BP2L1, LY6S-AS1, HSPD1, MORN4, RASA4, FANCI, ANKMY2, SAPCD2, ESAM, PLA2G4E, VDR, NKPD1, MUL1, DMBX1, VEZF1, PCARE,
KLF15, TAB1, PCDHB11, RIPOR3, ELK4, PDLIM2, HMOX1, FCSK, SLC6A6, CELSR1, PLA2G4D, ASPNAT, OR4C12, TPM1, FA2H, TTC24, GIGYF1, LRRC20, BTAF1, NACC1, TUBGCP3, PIDD1, SCARB2, RAB20, NFKBIZ,
B4GALNT2, GRIP1, GUCD1, INPP5K, SYT13, ADGRF4, RAB3IL1, NSL1, SMAD3, DGCR2, TADA3, NRP1, NPTX1, XKR7, MZF1, PFKFB4, ADAMTS17, PRDX3, SORCS3, RNF103
